Disease: developmental and epileptic encephalopathy 15
Species: Rattus norvegicus
Database: Alliance of Genome Resources disease annotations
Description: A developmental and epileptic encephalopathy that has material basis in homozygous or compound heterozygous mutation in the ST3GAL3 gene on chromosome 1p34.
Identifier: DOID:0080414
Synonyms: DEE15; early infantile epileptic encephalopathy 15; EIEE15
Parent terms: is a early infantile epileptic encephalopathy; is a autosomal recessive disease; is a developmental and epileptic encephalopathy
Evidence codes: IEA electronic annotation

Associated genes (1):
- St3gal3 (ST3 beta-galactoside alpha-2,3-sialyltransferase 3): implicated via orthology, IEA based on ST3GAL3 (Hsa)
